Organism: Homo sapiens
Source: miEAA, NPInter mature

microRNAs (137):
hsa-miR-205-3p hsa-miR-298 hsa-miR-409-5p hsa-miR-548j-5p hsa-miR-1272 hsa-miR-1305 hsa-miR-1246 hsa-miR-105-3p hsa-miR-340-5p hsa-miR-1299 hsa-miR-505-3p hsa-miR-548h-5p hsa-miR-942-5p hsa-miR-653-5p hsa-miR-1267 hsa-miR-219a-2-3p hsa-miR-590-3p hsa-miR-324-3p hsa-miR-636 hsa-miR-421 hsa-miR-934 hsa-miR-23a-3p hsa-miR-3681-3p hsa-miR-514b-3p hsa-miR-92b-3p
hsa-miR-489-3p hsa-miR-1297 hsa-miR-302b-3p hsa-miR-2117 hsa-miR-4325 hsa-miR-135a-5p hsa-miR-4263 hsa-miR-493-3p hsa-miR-92a-1-5p hsa-miR-452-3p hsa-miR-548d-3p hsa-miR-424-5p hsa-miR-486-3p hsa-miR-455-3p hsa-miR-218-1-3p hsa-miR-548c-3p hsa-miR-16-1-3p hsa-miR-466 hsa-miR-371a-3p hsa-miR-149-3p hsa-miR-4277 hsa-miR-4320 hsa-miR-4262 hsa-miR-181b-3p hsa-miR-628-3p
hsa-miR-4272 hsa-miR-507 hsa-miR-140-3p hsa-miR-502-3p hsa-miR-216a-3p hsa-miR-15b-5p hsa-miR-548i hsa-miR-23b-3p hsa-miR-548w hsa-miR-1263 hsa-miR-103a-2-5p hsa-miR-27b-3p hsa-miR-559 hsa-miR-188-3p hsa-miR-503-3p hsa-miR-501-3p hsa-miR-26a-2-3p hsa-miR-1183 hsa-miR-182-3p hsa-miR-2115-3p hsa-miR-192-3p hsa-miR-648 hsa-miR-516b-3p hsa-miR-130a-3p hsa-miR-26b-3p
hsa-miR-520f-3p hsa-miR-708-3p hsa-miR-520d-5p hsa-miR-302f hsa-miR-302a-3p hsa-miR-135b-3p hsa-miR-500a-3p hsa-miR-432-3p hsa-miR-532-3p hsa-miR-373-3p hsa-miR-202-3p hsa-miR-3165 hsa-miR-27a-3p hsa-miR-4273 hsa-miR-96-5p hsa-miR-921 hsa-miR-1257 hsa-miR-338-3p hsa-miR-32-3p hsa-miR-3202 hsa-miR-302c-3p hsa-miR-513a-3p hsa-miR-3134 hsa-miR-568 hsa-miR-212-5p
hsa-miR-513c-5p hsa-miR-518c-3p hsa-miR-219a-1-3p hsa-miR-23c hsa-miR-4252 hsa-miR-557 hsa-miR-3130-3p hsa-miR-548m hsa-miR-3182 hsa-miR-137-3p hsa-miR-363-3p hsa-miR-383-5p hsa-miR-195-3p hsa-miR-497-3p hsa-miR-128-3p hsa-miR-367-3p hsa-miR-548a-5p hsa-miR-150-3p hsa-miR-363-5p hsa-miR-877-3p hsa-miR-643 hsa-miR-589-3p hsa-miR-1248 hsa-miR-144-3p hsa-miR-576-3p
hsa-miR-875-3p hsa-miR-575 hsa-miR-325 hsa-miR-1208 hsa-miR-548b-3p hsa-miR-1271-3p hsa-miR-488-3p hsa-miR-138-2-3p hsa-miR-342-3p hsa-miR-582-3p hsa-miR-4465 hsa-miR-25-3p

microRNA set: MAN2A1
